Set: Lymph node_CT1_Dendritic Cell
Species: Homo sapiens
Database: Harmonizome dataset HuBMAP ASCT+B Augmented with RNA-seq Coexpression
Set type: cell type
Association: gene-cell type associations from curated genetic association studies
Measurement: association by various assays and literature curation

Genes (8):
CD274, CD40, CD80, CD83, CD86, HLA-DRA, ITGAX, S100B
